GO term: indole-containing compound biosynthetic process
Species: Drosophila melanogaster
Database: Gene Ontology annotations
Description: The chemical reactions and pathways resulting in the formation of compounds that contain an indole (2,3-benzopyrrole) skeleton.
Identifier: GO:0042435
Synonyms: indole derivative biosynthesis; indole derivative biosynthetic process; indole-containing compound anabolism; indole-containing compound biosynthesis; indole-containing compound formation; indole-containing compound synthesis
Parent terms: is a biosynthetic process; is a indole-containing compound metabolic process
Child terms with annotated genes: melatonin biosynthetic process (2); serotonin biosynthetic process (3)
Aspect: biological process
Evidence codes: IDA direct assay; IEA electronic annotation

Genes annotated directly (2):
- yellow-f (yellow-f): involved in, IDA PMID:12164780; IEA
- yellow-f2 (yellow-f2): involved in, IDA PMID:12164780; IEA

Further genes annotated to more specific terms (5):
- speck (speck)
- Trhn (Tryptophan hydroxylase neuronal)
- Ddc (Dopa decarboxylase)
- Hn (Henna)
- AANATL2 (Arylalkylamine N-acetyltransferase-like 2)
